# markers

Organism: Homo sapiens
Source: Harmonizome dataset GeneRIF Biological Term Annotations
Set type: biological term
Association: gene-biological term associations from literature-supported statements describing functions of genes
Measurement: association by literature curation

Genes (1251):
ABCA2, ABCA4, ABCB1, ABCB5, ABCC1, ABCC2, ABCG2, ABCG5, ABCG8, ABHD5, ABL1, ACE, ACE2, ACKR2, ACP3, ACP5, ACTA1, ACTA2, ADA, ADAM12, ADCY2, ADCY7, ADGRB3, ADGRE5, ADGRG1,
ADH4, ADIPOQ, ADM, ADORA1, ADRA1D, ADRA2C, ADRB2, AFM, AFP, AGER, AGR2, AGRP, AGT, AGTR1, AHR, AHSG, AKR1B1, AKR1C3, AKT1, AKTIP, ALCAM, ALDH1A1, ALDH1A2, ALDH1A3, ALPL,
ALPP, ALS2, ALX4, AMELX, AMELY, ANGPT1, ANGPT2, ANKH, ANLN, ANOS1, ANPEP, ANXA5, APC, APLN, APOA1, APOA5, APOB, APOC1, APOE, APOH, APP, AQP4, AQP6, AQP9, AR,
ARFGEF1, ARG1, ARG2, ARID1A, ARL6IP5, ARMS2, ARVCF, ASCL1, ASNS, ATF3, ATF6, ATG16L1, ATIC, ATM, ATN1, ATP10A, ATP2A3, ATP7B, ATRX, ATXN1, ATXN3, AVP, AVPR1A, AZF1, B2M,
B3GAT1, B4GALNT3, BAALC, BACE1, BAG1, BAG4, BAK1, BAX, BCL2, BCL2L1, BCL2L2, BCL6, BCR, BDNF, BGLAP, BIRC5, BMP2, BMP4, BMP7, BMX, BPI, BRAF, BRCA1, BRCA2, BRD2,
BSG, BST2, BTLA, C1QTNF7, C3, C4B, CA9, CACNA1C, CACNA1G, CACNA1S, CAD, CALCA, CAMK2B, CASP3, CASP7, CASP8, CASP9, CAT, CAVIN1, CBL, CCL11, CCL13, CCL17, CCL18, CCL2,
CCL20, CCL21, CCL22, CCL3L1, CCL4, CCN1, CCN2, CCN3, CCN6, CCNA2, CCNB1, CCND1, CCNE1, CCNE2, CCP110, CCR4, CCR5, CCR6, CCR7, CD14, CD151, CD163, CD19, CD1C, CD200,
CD24, CD274, CD28, CD33, CD34, CD36, CD38, CD4, CD40, CD40LG, CD44, CD46, CD5, CD55, CD59, CD63, CD69, CD80, CD82, CD86, CD8A, CDA, CDC25A, CDC73, CDH1,
CDH11, CDH17, CDH23, CDH3, CDK1, CDK2, CDK4, CDK5, CDK6, CDKN1A, CDKN1B, CDKN1C, CDKN2A, CDKN2B, CDSN, CDT1, CDX1, CDX2, CEACAM1, CEACAM5, CEACAM6, CEACAM8, CEBPA, CENPF, CER1,
CES1, CETP, CFH, CFHR1, CGA, CHAT, CHDS3, CHGA, CHGB, CHI3L1, CHIT1, CHRM3, CHRNA4, CHRNA7, CHRNB2, CIC, CIITA, CIP2A, CKAP4, CLDN1, CLDN18, CLDN4, CLDN5, CLDN7, CLEC10A,
CLEC4C, CLINT1, CLU, CMTX3, CMYA5, CNA1, CNGA3, CNKSR3, CNN1, CNR1, CNR2, COL10A1, COL11A2, COL15A1, COL18A1, COL1A1, COL1A2, COL2A1, COL3A1, COL4A5, COL5A1, COL6A5, COMT, COQ10A, COX7A2,
CP, CPB2, CPEB1, CR1, CREBZF, CRH, CRP, CRYAB, CSE1L, CSF2RB, CSF3, CSNK1E, CSPG4, CST3, CSTB, CTLA4, CTNNA3, CTNNB1, CTNNBIP1, CTRCT37, CTSB, CTSD, CTSG, CTSH, CTSL,
CTSS, CX3CL1, CXCL1, CXCL10, CXCL11, CXCL12, CXCL13, CXCL8, CXCL9, CXCR4, CYP11A1, CYP19A1, CYP1A1, CYP1A2, CYP1B1, CYP21A2, CYP2B6, CYP2C9, CYP3A4, CYP3A5, DAG1, DAOA, DAOA-AS1, DBH, DBI,
DCK, DCX, DDIT3, DDIT4L, DDX4, DEFA1, DEFA3, DEFB4A, DEPDC1, DFNB33, DGKH, DHFR, DICER1, DIO2, DKK1, DKK3, DLK1, DLL1, DLL4, DMD, DNAJB1P1, DNMT1, DPP4, DPYD, DRD1,
DRD2, DRD3, DRD4, DROSHA, DSG3, DTNA, DUOX1, DUX4L1, EBF1, EBF3, EDN1, EEF1A1, EEF1B2, EFEMP1, EGF, EGFR, EHMT1, EHMT2, EIF1AX, EIF4B, EIF4EBP1, ELANE, ELOC, EMILIN1, ENG,
ENHO, ENO2, ENPP2, EPCAM, EPHA7, EPHB1, EPO, ERBB2, ERBB3, ERBB4, ERCC1, ERCC2, ERCC5, ERG, ESR1, ESR2, ETS1, ETS2, EWSR1, EZH2, EZR, F11, F2R, F3, F7,
F8, F9, FAAH, FABP1, FABP2, FABP3, FABP4, FAS, FASLG, FASN, FBN1, FBN3, FBXO32, FBXW7, FCGR2A, FCGR3A, FCRL1, FCRL4, FDFT1, FDPS, FEV, FGB, FGF2, FGF21, FGF23,
FGF4, FGFR1, FGFR3, FGFR4, FHIT, FHOD1, FKBP4, FKBP5, FLT1, FLT3, FLT4, FMR1, FN1, FNDC5, FNTB, FOXA1, FOXE1, FOXJ1, FOXJ2, FOXL2, FOXM1, FOXN3, FOXO3, FOXP3, FSCN1,
FSHR, FST, FSTL3, FTO, FUBP1, FUT4, FUT9, FXYD3, FZD1, FZD3, FZD6, GABRA2, GABRB3, GAD2, GALNT11, GAPDH, GATA1, GATA2, GATA3, GATA4, GATA6, GBA1, GC, GCG, GCKR,
GCM1, GCSAM, GDF15, GDF6, GDF7, GFAP, GGH, GH1, GHRL, GJA1, GJA4, GJB2, GLI1, GLI2, GLI3, GLO1, GMNN, GNA11, GNAQ, GNB1L, GNB3, GNB4, GNRHR, GPC3, GPLD1,
GPM6B, GPRC5D, GPT, GPX3, GRM1, GRN, GSDMB, GSDME, GSTA1, GSTM1, GSTM3, GSTP1, GSTT1, GUCY2D, GZMB, H19, H2AX, H3-4, H4C16, HAMP, HAVCR1, HAVCR2, HBB, HBG1, HCP5,
HES3, HES5, HEY1, HEY2, HFE, HGF, HHIPL2, HIF1A, HLA-A, HLA-B, HLA-C, HLA-DPA1, HLA-DPB1, HLA-DQA1, HLA-DQB1, HLA-DRA, HLA-DRB1, HLA-G, HMGB1, HMOX1, HNF4A, HNRNPK, HP, HPX, HRAS,
HSD11B2, HSD17B2, HSD3B1, HSP90AA1, HSPA1A, HSPA1B, HSPA4, HSPA5, HSPA8, HSPB1, HSPB6, HSPD1, HSPE1, HTR1B, HTR2A, HTR6, HTR7, IAPP, IBD5, ICAM1, ID1, ID2, IDE, IDH1, IDH2,
IFNA1, IFNB1, IFNG, IFNL3, IFNW1, IGF1, IGF1R, IGF2, IGF2BP3, IGF2R, IGFBP1, IGFBP2, IGFBP3, IGFBP5, IGH, IGHG1, IGHG3, IKBKG, IL10, IL15, IL16, IL17A, IL18, IL1A, IL1B,
IL1R1, IL1RN, IL2, IL21, IL23R, IL2RA, IL33, IL33R, IL3RA, IL4, IL6, IL6R, IL6ST, IL7, IMP3, INA, ING4, INHA, INHBA, INS, INSR, IRF1, IRF2, IRF4, IRF6,
IRGM, IRX1, ISL1, ITGA2B, ITGA3, ITGA4, ITGA6, ITGAX, ITGB1, ITIH2, ITLN1, IVL, JAG1, JAK2, JAK3, KAT6B, KCNQ2, KDR, KEAP1, KIF14, KIF17, KIF1B, KIN, KIR2DL3, KIR3DS1,
KISS1, KISS1R, KIT, KL, KLF2, KLF4, KLF5, KLF6, KLHL7, KLK14, KLK2, KLK3, KLK7, KLRB1, KRAS, KRIT1, KRT1, KRT10, KRT15, KRT18, KRT19, KRT20, KRT5, KRT6A, KRT6B,
KRT7, KRT8, KRT9, L1CAM, LAIR2, LAMP1, LAMP2, LBP, LCMT2, LCN2, LEP, LEPQTL1, LEPR, LGALS1, LGALS3, LGALS7, LGR5, LHX6, LINGO1, LMNA, LMO2, LORICRIN, LOXL1, LPA, LPAR1,
LPL, LRIG3, LRP5, LRTOMT, LTA, LTB4R, LTB4R2, LTF, LUM, LYVE1, MACC1, MACROH2A1, MAGEA12, MAGEA3, MAGEA4, MAOA, MAOB, MAP1LC3A, MAPK1, MAPK11, MAPK14, MAPK3, MAPT, MB, MBL2,
MCL1, MCM2, MCM5, MCM7, MDM2, MECOM, MET, METAP2, MGLL, MGMT, MGP, MIA, MIB1, MICA, MIF, MIR1225, MIR1228, MIR124-1, MIR124-2, MIR124-3, MIR130A, MIR133A1, MIR142, MIR146A, MIR155,
MIR16-1, MIR17, MIR191, MIR1915, MIR200A, MIR200B, MIR200C, MIR205, MIR21, MIR210, MIR211, MIR221, MIR222, MIR2909, MIR29A, MIR302A, MIR323A, MIR326, MIR34A, MIR34B, MIR34C, MIR375, MIR425, MIR429, MIR508,
MIR509-3, MIR517C, MIR520G, MIR638, MIR663A, MIRLET7A1, MITF, MKI67, MLH1, MME, MMEL1, MMP1, MMP10, MMP11, MMP13, MMP14, MMP19, MMP2, MMP20, MMP26, MMP3, MMP7, MMP8, MMP9, MPL,
MPO, MPZ, MS4A1, MSH2, MSH6, MSLN, MSMB, MSN, MSTN, MT1G, MT1X, MT2A, MTA1, MTDH, MTHFR, MTOR, MUC1, MUC16, MUC5AC, MXI1, MYB, MYC, MYO5B, MYO7A, NAMPT,
NANOG, NAT2, NCAM1, NDE1, NDUFAF4, NEFH, NES, NEWENTRY, NF2, NFE2L2, NFIX, NFKB1, NFKBIA, NFYA, NGFR, NHERF1, NKX2-1, NKX3-1, NKX6-1, NLRP3, NME1, NOD2, NOG, NOS1, NOS2,
NOS3, NOTCH1, NOTCH2, NOTCH3, NOTCH4, NOX4, NPAS2, NPM2, NPPA, NPPB, NPTX2, NR1H2, NR1H3, NR3C1, NR3C2, NR5A1, NRG1, NRXN3, NSD1, NT5E, NTN1, NTRK1, NUCB2, NUP98, OAS1,
OGG1, OLFM4, OLR1, ONECUT2, OPRPN, ORM1, OTC, OVGP1, P2RX7, P2RY2, PAGE4, PAK1, PAPPA, PARK7, PARP1, PAX2, PAX7, PAX8, PBK, PCA3, PCDH19, PCNA, PDCD1, PDCD4, PDE7A,
PDLIM7, PDPN, PDX1, PDZK1, PDZK1IP1, PECAM1, PELP1, PER1, PER3, PGR, PGRMC1, PI16, PIK3CA, PIK3CD, PINK1, PIP, PITX1, PITX2, PIWIL1, PIWIL2, PKM, PLA2G2A, PLA2G4A, PLA2G7, PLAC1,
PLAT, PLAU, PLAUR, PLCD1, PMCH, POMC, PON1, PON2, POSTN, POU2AF1, POU4F1, POU5F1, PPARA, PPARG, PPP1R1B, PPP2R2B, PPY, PRAM1, PRDM2, PRDX1, PRF1, PRKACB, PRKCD, PRL, PROC,
PROCR, PROM1, PRPH, PRTN3, PSEN1, PSG2, PSMB11, PSMD9, PTCH1, PTEN, PTGER1, PTGS2, PTH, PTHLH, PTK2, PTP4A3, PTPN11, PTPN21, PTPRC, PTTG1, RAB11A, RAB27A, RAB31, RAC1, RACGAP1,
RARB, RARRES2, RASGRP1, RASSF1, RB1, RBP1, RBP4, RBPJ, RECK, REG1A, REG1B, REG3A, REG4, RELA, REST, RETN, REV1, REV3L, RGS1, RGS4, RHOA, RIPK1, RMRP, RNASE2, RNASE3,
RRM1, RRM2, RUNX1, RUNX2, RUNX3, S100A1, S100A10, S100A11, S100A12, S100A2, S100A8, S100A9, S100B, S100P, SAA1, SACK1A, SALL4, SATB1, SCGB2A1, SCGB2A2, SCGN, SCRG1, SCTR, SCUBE1, SDC1,
SEC14L1, SELE, SELP, SEPTIN9, SERPINA1, SERPINB3, SERPINB5, SERPINE1, SERPINF2, SF3B1, SFN, SFRP1, SFRP2, SFRP4, SFTPA1, SFTPB, SFTPC, SFTPD, SGK1, SHBG, SHC1, SIRPA, SIRT1, SIRT6, SIRT7,
SKOR2, SKP2, SLC11A1, SLC1A1, SLC22A11, SLC22A4, SLC22A5, SLC26A4, SLC28A3, SLC2A1, SLC2A3, SLC30A8, SLC40A1, SLC46A2, SLC5A1, SLC5A8, SLC6A2, SLC6A3, SLC6A4, SMAD1, SMAD2, SMAD3, SMAD4, SMAD5, SMAD7,
SMAD9, SMARCB1, SMPD1, SMR3A, SMTN, SMURF1, SNAI1, SNCA, SOCS1, SOCS3, SOD2, SOD3, SOST, SOX17, SOX2, SOX9, SP3, SPAG9, SPARC, SPARCL1, SPATA19, SPP1, SPTBN2, SQSTM1, SRD5A2,
STAT1, STAT3, STEAP1, STEAP2, STIM1, STIP1, SULF1, SULT1A1, SULT2B1, SYK, SYNE1, SYTL1, TACC1, TACSTD2, TAGLN, TAS1R1, TBX1, TBX21, TBXA2R, TBXT, TCF7L2, TEAD1, TEAD4, TERT, TES,
TET2, TEX101, TF, TFF1, TFF2, TFF3, TFPI, TGFA, TGFB1, TGFBR1, TGFBR3, THBD, THY1, TIMD4, TIMELESS, TIMP1, TIMP2, TIMP4, TIPE2, TJP2, TLR1, TLR10, TLR2, TLR4, TLR5,
TLR6, TLR9, TMBIM6, TMC2, TMEFF2, TNC, TNF, TNFAIP3, TNFAIP6, TNFRSF10A, TNFRSF10B, TNFRSF11A, TNFRSF11B, TNFRSF13C, TNFRSF14, TNFRSF1A, TNFRSF6B, TNFRSF8, TNFSF10, TNFSF11, TNFSF13, TNFSF13B, TNFSF8, TNNI3, TNNT2,
TOP2A, TOR2A, TP53, TP63, TP73, TPH1, TPH2, TPMT, TPO, TRAF1, TRAF2, TRD, TRIM22, TRIM5, TRPS1, TRPV1, TSC22D3, TSHR, TSPY1, TUBB3, TUT4, TWIST1, TYMP, TYMS, TYR,
UBE3C, UCHL1, UCP2, UCP3, UGT1A1, UGT1A6, UGT2B15, UGT2B17, UHMK1, UHRF1, UPK3A, USF1, USH1C, VAV1, VAX1, VCAM1, VDR, VEGFA, VEGFC, VEGFD, VHL, VIL1, VIM, VKORC1, VSNL1,
VWF, WFDC2, WIF1, WNT3, WNT4, WNT5A, WNT7A, WRN, WT1, WWOX, XIAP, XPA, XPC, XRCC1, XRCC3, XRCC6, YBX1, YWHAE, YWHAQ, YWHAZ, ZAP70, ZAR1, ZBTB16, ZEB1, ZFP42,
ZNF699
